RPL26L1
Homo sapiens, Harmonizome dataset NURSA Protein-Protein Interactions

ribosomal protein L26-like 1. This gene encodes a protein that shares high sequence similarity with ribosomal protein L26. It is not currently known whether the encoded protein is a functional ribosomal protein or whether it has evolved a function that is independent of the ribosome. Transcript variants utilizing alternative polyA signals exist. [provided by RefSeq, Jul 2008] (NCBI Entrez Gene Database, 51121)

Link: http://www.ncbi.nlm.nih.gov/gene/51121
Set type: interacting protein
Association: protein-protein associations by co-occurrence of proteins in complexes recovered using IP-MS
Measurement: protein complex by immuno-precipitation followed by mass spectrometry

Genes (1):
PABPC1
